# long-day photoperiodism

Organism: Arabidopsis thaliana
Source: Gene Ontology annotations
Aspect: biological process
Evidence codes: IDA direct assay; IEP expression pattern; IMP mutant phenotype

Any process that results in a change in state or activity of an organism (in terms of movement, secretion, enzyme production, gene expression, etc.) as a result of detection of, or exposure to, a day length that exceeds a particular duration known as the 'critical day length'. The critical day length varies between species. Although the term long-day is used, most species actually respond to the duration of the night, so that the response will occur when a period of darkness falls short of the number of hours defined by 24 hours minus the critical day length.

Genes annotated directly (6):
- AT2G39260 (regulator of nonsense transcripts UPF2): involved in, IMP PMID:22353561
- AT5G46910 (Transcription factor jumonji (jmj) family protein / zinc finger (C5HC2 type) family protein): involved in, IEP PMID:30899015
- LBA1 (RNA helicase): involved in, IMP PMID:22353561
- LST8-1 (Transducin/WD40 repeat-like superfamily protein): acts upstream of or within, IMP PMID:22307851
- SWEET10 (Nodulin MtN3 family protein): acts upstream of or within, IDA PMID:32013867
- UPF3 (Smg-4/UPF3 family protein): involved in, IMP PMID:22353561

Further genes annotated to more specific terms (18):
CRY2 FLR1 AT1G22610 TPS1 TCH2 ABH1 ARP4 FTIP1 NF-YB2 NF-YC3 AT1G72390 HB31 VOZ1 SAR3 CCA1 LHY AT3G13670 VOZ2

Identifier: GO:0048571
Synonyms: response to long-day; response to short-night; short-night photoperiodism
Parent terms: is a photoperiodism
Child terms with annotated genes: long-day photoperiodism, flowering (18)
